# Fetal Development-L2-Stomach-Parietal And Chief Cells

Organism: Homo sapiens
Source: Enrichr library Azimuth 2023
Set type: marker genes of a cell type
Resource: https://azimuth.hubmapconsortium.org/

Genes (9):
IGFBP2, IGFBP5, CBLIF, CLDN18, CLIC6, ATP4B, FGD4, ATP4A, ARHGEF28
